# PD0166285

Organism: Homo sapiens
Source: Probes & Drugs

Targets (99):
- ABL1 (ABL proto-oncogene 1, non-receptor tyrosine kinase): inhibitor; biochemical pActivity 7.14
- ABL2 (ABL proto-oncogene 2, non-receptor tyrosine kinase): inhibitor; biochemical pActivity 8.05
- ACVR1 (activin A receptor type 1): inhibitor; biochemical pActivity 6.66
- ACVR1B (activin A receptor type 1B): inhibitor; biochemical pActivity 6.77
- ALK (ALK receptor tyrosine kinase): biochemical pActivity 5.4
- AURKB (aurora kinase B): biochemical pActivity 5.6
- BCR (BCR activator of RhoGEF and GTPase): inhibitor; biochemical pActivity 8.26
- BMPR1A (bone morphogenetic protein receptor type 1A): inhibitor; biochemical pActivity 6.27
- BMPR1B (bone morphogenetic protein receptor type 1B): inhibitor; biochemical pActivity 6.62
- BTK (Bruton tyrosine kinase): inhibitor; biochemical pActivity 6.5
- CHEK1 (checkpoint kinase 1): biochemical pActivity 7.14
- CSF1R (colony stimulating factor 1 receptor): biochemical pActivity 9.2
- CSK (C-terminal Src kinase): inhibitor; biochemical pActivity 6.08
- DDR1 (discoidin domain receptor tyrosine kinase 1): inhibitor; biochemical pActivity 6.78
- DDR2 (discoidin domain receptor tyrosine kinase 2): inhibitor; biochemical pActivity 6.5
- EGFR (epidermal growth factor receptor): inhibitor; biochemical pActivity 7.06; drug target
- EIF2AK1 (eukaryotic translation initiation factor 2 alpha kinase 1): inhibitor; biochemical pActivity 6.1
- EPHA1 (EPH receptor A1): inhibitor; biochemical pActivity 8.59
- EPHA2 (EPH receptor A2): inhibitor; biochemical pActivity 7.52
- EPHA4 (EPH receptor A4): inhibitor; biochemical pActivity 6.79
- EPHA5 (EPH receptor A5): inhibitor; biochemical pActivity 6.87
- EPHB1 (EPH receptor B1): inhibitor; biochemical pActivity 7.98
- EPHB2 (EPH receptor B2): inhibitor; biochemical pActivity 6.97
- EPHB3 (EPH receptor B3): inhibitor; biochemical pActivity 5.91
- EPHB4 (EPH receptor B4): inhibitor; biochemical pActivity 7.52
- EPHB6 (EPH receptor B6): inhibitor; biochemical pActivity 6.76
- FGFR1 (fibroblast growth factor receptor 1): inhibitor; biochemical pActivity 7.41
- FGFR2 (fibroblast growth factor receptor 2): biochemical pActivity 5.86
- FGFR3 (fibroblast growth factor receptor 3): biochemical pActivity 5.86
- FGFR4 (fibroblast growth factor receptor 4): biochemical pActivity 5.86
- FLT1 (fms related receptor tyrosine kinase 1): biochemical pActivity 7.4
- FLT3 (fms related receptor tyrosine kinase 3): inhibitor; biochemical pActivity 6.05
- FRK (fyn related Src family tyrosine kinase): inhibitor; biochemical pActivity 6.99
- FYN (FYN proto-oncogene, Src family tyrosine kinase): inhibitor; biochemical pActivity 6.89
- GAK (cyclin G associated kinase): inhibitor; biochemical pActivity 7.26
- HCK (HCK proto-oncogene, Src family tyrosine kinase): inhibitor; biochemical pActivity 6.52
- HT1: biochemical pActivity 5.35
- IGF1R (insulin like growth factor 1 receptor): biochemical pActivity 5.7
- IKBKE (inhibitor of nuclear factor kappa B kinase subunit epsilon): biochemical pActivity 5.6
- JAK2 (Janus kinase 2): biochemical pActivity 7.4
- JAK3 (Janus kinase 3): biochemical pActivity 6.4
- KDR (kinase insert domain receptor): biochemical pActivity 8.1
- LCK (LCK proto-oncogene, Src family tyrosine kinase): inhibitor; biochemical pActivity 7.41
- LIMK1 (LIM domain kinase 1): inhibitor; biochemical pActivity 5.95
- LMGT2: biochemical pActivity 4.87
- LRRK2 (leucine rich repeat kinase 2): biochemical pActivity 6.6
- LTK (leukocyte receptor tyrosine kinase): biochemical pActivity 6.4
- LYN (LYN proto-oncogene, Src family tyrosine kinase): inhibitor; biochemical pActivity 6.95
- MAP2K1 (mitogen-activated protein kinase kinase 1): biochemical pActivity 7.3
- MAP2K2 (mitogen-activated protein kinase kinase 2): biochemical pActivity 6.8
- MAP3K4 (mitogen-activated protein kinase kinase kinase 4): inhibitor; biochemical pActivity 6.19
- MAP4K2 (mitogen-activated protein kinase kinase kinase kinase 2): biochemical pActivity 6.4
- MAP4K4 (mitogen-activated protein kinase kinase kinase kinase 4): biochemical pActivity 7.1
- MAP4K5 (mitogen-activated protein kinase kinase kinase kinase 5): inhibitor; biochemical pActivity 5.63
- MAPK14 (mitogen-activated protein kinase 14): inhibitor; biochemical pActivity 6.17
- MAPK8 (mitogen-activated protein kinase 8): biochemical pActivity 6.8
- MAPK9 (mitogen-activated protein kinase 9): biochemical pActivity 6.4
- MAPKAPK2 (MAPK activated protein kinase 2): inhibitor; biochemical pActivity 6.49
- MET (MET proto-oncogene, receptor tyrosine kinase): biochemical pActivity 6.8
- MINK1 (misshapen like kinase 1): biochemical pActivity 7.5
- MST1R (macrophage stimulating 1 receptor): biochemical pActivity 6.4
- MYT1 (myelin transcription factor 1): biochemical pActivity 7.62; cellular pActivity 8.14
- NEK2 (NIMA related kinase 2): inhibitor; biochemical pActivity 5.75
- NLK (nemo like kinase): inhibitor; biochemical pActivity 5.88
- NOD2 (nucleotide binding oligomerization domain containing 2): cellular pActivity 7.43
- NTRK1 (neurotrophic receptor tyrosine kinase 1): biochemical pActivity 5.6
- NTRK2 (neurotrophic receptor tyrosine kinase 2): biochemical pActivity 5.8
- NTRK3 (neurotrophic receptor tyrosine kinase 3): biochemical pActivity 5.6
- PAK4 (p21 (RAC1) activated kinase 4): biochemical pActivity 6.2
- PDGFRA (platelet derived growth factor receptor alpha): biochemical pActivity 7.1; cellular pActivity 8.52
- PDGFRB (platelet derived growth factor receptor beta): inhibitor; biochemical pActivity 7.01
- PKMYT1 (protein kinase, membrane associated tyrosine/threonine 1): inhibitor; biochemical pActivity 7.64; cellular pActivity 8.6
- PRKAA1 (protein kinase AMP-activated catalytic subunit alpha 1): biochemical pActivity 6.5
- PRKACA (protein kinase cAMP-activated catalytic subunit alpha): biochemical pActivity 6.0
- PRKD3 (protein kinase D3): biochemical pActivity 7.2
- PRKX (protein kinase cAMP-dependent X-linked catalytic subunit): biochemical pActivity 5.6
- PTK2 (protein tyrosine kinase 2): biochemical pActivity 6.3
- PTK6 (protein tyrosine kinase 6): inhibitor; biochemical pActivity 6.65
- RET (ret proto-oncogene): inhibitor; biochemical pActivity 6.78
- RIPK2 (receptor interacting serine/threonine kinase 2): inhibitor; biochemical pActivity 7.71
- RIPK3 (receptor interacting serine/threonine kinase 3): inhibitor; biochemical pActivity 6.12
- RPS6KA3 (ribosomal protein S6 kinase A3): biochemical pActivity 6.3
- SIK2 (salt inducible kinase 2): inhibitor; biochemical pActivity 7.26
- SIK3 (SIK family kinase 3): inhibitor; biochemical pActivity 6.7
- SLC2A1 (solute carrier family 2 member 1): biochemical pActivity 5.0
- SRC (SRC proto-oncogene, non-receptor tyrosine kinase): inhibitor; biochemical pActivity 8.08
- STK17A (serine/threonine kinase 17a): biochemical pActivity 6.0
- STK3 (serine/threonine kinase 3): biochemical pActivity 6.1
- SYK (spleen associated tyrosine kinase): biochemical pActivity 7.1
- TAOK1 (TAO kinase 1): biochemical pActivity 8.2
- TAOK2 (TAO kinase 2): inhibitor; biochemical pActivity 5.94
- TGFBR1 (transforming growth factor beta receptor 1): inhibitor; biochemical pActivity 6.57
- TGFBR2 (transforming growth factor beta receptor 2): inhibitor; biochemical pActivity 5.9
- TNK1 (tyrosine kinase non receptor 1): inhibitor; biochemical pActivity 6.2
- TNK2 (tyrosine kinase non receptor 2): inhibitor; biochemical pActivity 7.06
- TYRO3 (TYRO3 protein tyrosine kinase): biochemical pActivity 8.4
- WEE1 (WEE1 G2 checkpoint kinase): inhibitor; biochemical pActivity 7.62
- WEE2 (WEE2 oocyte meiosis inhibiting kinase): biochemical pActivity 8.3
- YES1 (YES proto-oncogene 1, Src family tyrosine kinase): inhibitor; biochemical pActivity 7.1
